# TG(22:4(7Z,10Z,13Z,16Z)/22:0/22:4(7Z,10Z,13Z,16Z))

Organism: Homo sapiens
Source: Harmonizome dataset HMDB Metabolites of Enzymes
Set type: metabolite
Association: protein-metabolite associations by manual literature curation
Measurement: association by literature curation

Genes (34):
LIPA, CPT1A, PLB1, LPL, APOE, MOGAT2, P4HB, DGAT2, LIPG, DGAT1, LIPE, CPT1B, PNLIPRP1, APOA5, APOC3, CEL, APOB, PNPLA4, LIPC, MOGAT3, APOA4, MOGAT1, PNPLA3, PNLIPRP2, CETP,
MGLL, CD36, CPT2, SLC27A1, APOA1, MTTP, PNLIP, CES1, LIPF

Link: http://www.hmdb.ca/metabolites/HMDB54685
